Regulator (lncRNA or gene): circ-PSEN1
Species: Homo sapiens
Database: LncTarD

Positively regulated targets (1):
- CFL2 (cofilin 2): Diabetic retinopathy, ceRNA(miR-200b-3p), ferroptosis(+); PMID 34903141
